Transcription factor: Prl (prolactin)
Species: Mus musculus
Database: TFLink, small- and large-scale evidence

Targets (2):
Cops2, Csn2
